Gene list: protocol
Species: Homo sapiens
Database: Harmonizome dataset GeneRIF Biological Term Annotations
Set type: biological term
Association: gene-biological term associations from literature-supported statements describing functions of genes
Measurement: association by literature curation

Genes (62):
- BRCA2 (BRCA2 DNA repair associated)
- CCR5 (C-C motif chemokine receptor 5)
- SNCA (synuclein alpha)
- SLC2A4 (solute carrier family 2 member 4)
- NPPA (natriuretic peptide A)
- RP2 (RP2 activator of ARL3 GTPase)
- KCNH2 (potassium voltage-gated channel subfamily H member 2)
- SOD2 (superoxide dismutase 2)
- ADRB2 (adrenoceptor beta 2)
- CD53 (CD53 molecule)
- CXCR4 (C-X-C motif chemokine receptor 4)
- LIF (LIF interleukin 6 family cytokine)
- CTLA4 (cytotoxic T-lymphocyte associated protein 4)
- IGFBP7 (insulin like growth factor binding protein 7)
- AGT (angiotensinogen)
- CYP19A1 (cytochrome P450 family 19 subfamily A member 1)
- VEGFA (vascular endothelial growth factor A)
- FBXW7 (F-box and WD repeat domain containing 7)
- BRCA1 (BRCA1 DNA repair associated)
- PTH (parathyroid hormone)
- SLC16A4 (solute carrier family 16 member 4)
- NR1I2 (nuclear receptor subfamily 1 group I member 2)
- VDR (vitamin D receptor)
- ITGB2 (integrin subunit beta 2)
- ABCC1 (ATP binding cassette subfamily C member 1 (ABCC1 blood group))
- MBP (myelin basic protein)
- WFS1 (wolframin ER transmembrane glycoprotein)
- RPGR (retinitis pigmentosa GTPase regulator)
- DKK3 (dickkopf Wnt signaling pathway inhibitor 3)
- CFTR (CF transmembrane conductance regulator)
- NPY2R (neuropeptide Y receptor Y2)
- FGFR2 (fibroblast growth factor receptor 2)
- F8 (coagulation factor VIII)
- HLA-DRB1 (major histocompatibility complex, class II, DR beta 1)
- MYC (MYC proto-oncogene, bHLH transcription factor)
- SCN4A (sodium voltage-gated channel alpha subunit 4)
- HFE (homeostatic iron regulator)
- TP53 (tumor protein p53)
- GAPDH (glyceraldehyde-3-phosphate dehydrogenase)
- TNF (tumor necrosis factor)
- ICAM1 (intercellular adhesion molecule 1)
- COMT (catechol-O-methyltransferase)
- MDM2 (MDM2 proto-oncogene)
- DMD (dystrophin)
- HP (haptoglobin)
- GBA1 (glucosylceramidase beta 1)
- TGFB1 (transforming growth factor beta 1)
- C4B (complement C4B (Chido/Rodgers blood group))
- IAPP (islet amyloid polypeptide)
- AMH (anti-Mullerian hormone)
- IGF1 (insulin like growth factor 1)
- ABCB1 (ATP binding cassette subfamily B member 1)
- TCF3 (transcription factor 3)
- PBX1 (PBX homeobox 1)
- TNNI3 (troponin I3, cardiac type)
- NOTCH1 (notch receptor 1)
- AGXT (alanine--glyoxylate aminotransferase)
- NPPB (natriuretic peptide B)
- CYP3A4 (cytochrome P450 family 3 subfamily A member 4)
- SOX1 (SRY-box transcription factor 1)
- BCL2 (BCL2 apoptosis regulator)
- GLUL (glutamate-ammonia ligase)
